# PF-06842874

Organism: Homo sapiens
Source: Probes & Drugs

Targets (4):
- CCND3 (cyclin D3): biochemical pActivity 8.89
- CDK6 (cyclin dependent kinase 6): biochemical pActivity 8.89
- CCND1 (cyclin D1): biochemical pActivity 9.4
- CDK4 (cyclin dependent kinase 4): biochemical pActivity 9.4
